Organism: Homo sapiens
Source: MSigDB 2026.2.Hs, GO biological process

Members (6):
ANKS4B, CALML4, CDHR2, CDHR5, MYO7B, USH1C

Gene set: GOBP_BRUSH_BORDER_ASSEMBLY
brush border assembly
Exact source: GO:1904970
